intermediate filament cytoskeleton
Homo sapiens, COMPARTMENTS (Jensen lab), experiments channel; confidence from 1 to 5

Cytoskeletal structure made from intermediate filaments, typically organized in the cytosol as an extended system that stretches from the nuclear envelope to the plasma membrane. Some intermediate filaments run parallel to the cell surface, while others traverse the cytosol; together they form an internal framework that helps support the shape and resilience of the cell.

Identifier: GO:0045111
Parent terms: is a cytoskeleton
Aspect: cellular component

Genes annotated directly (4):
- CD74 (CD74 molecule): confidence 3, HPA
- KRT8 (keratin 8): confidence 3, HPA
- MCOLN2 (mucolipin TRP cation channel 2): confidence 3, HPA
- NES (nestin): confidence 4, HPA

Genes annotated directly: confidence 2, HPA (170):
ACVR1C, ADD1, AGA, AMOTL2, ANAPC4, ANKMY2, ARL11, AXL, BCAS4, BEND2, BICDL2, BSDC1, BTD, C14orf39, C19orf25, CANT1, CCDC125, CCDC25, CCDC59, CCT8, CD99L2, CFAP410, CHD3, CHID1, CLK3,
CLYBL, COL1A1, CRADD, CRTAP, CRYBG2, CTNS, DHX34, DHX57, DMC1, DNAJB9, DOLPP1, DSTYK, DVL3, ELAC1, EML4, ERAL1, ERCC5, EXD2, EXOSC9, FAAP100, FAIM2, FAM131C, FAM161B, FANCL, FBLN1,
FBXL19, GGNBP2, GMDS, GNL3, GPRASP3, GRAMD1B, GTF2E1, HMGB3, IFT56, IGSF10, INA, IP6K2, IPO4, ITFG1, KCTD9, KIAA1549, KIF2C, KIF3C, KIFAP3, KIRREL1, KRT13, KRT2, KRT20, KRT23, KRT24,
LAMA3, LAMP2, LTO1, MARVELD3, MBLAC2, MORC3, MPP1, MRM3, MRPS23, MTMR3, MTRR, MYO5B, N4BP2, NCSTN, NEDD4, NFATC4, NSFL1C, NUP35, OBI1, OTUD3, PAFAH1B3, PCLO, PCYT2, PGD, PGM2,
PGM3, PGS1, PHACTR4, PIK3R3, PKN2, PLEC, PNPLA1, PP2D1, PROCA1, PSMB1, PSMB4, PSMD10, PTPN18, PTPRE, RAB3IP, RBM23, RBM33, RESF1, RMND5A, RWDD4, SEC62, SERGEF, SIRAL1, SLC10A3, SLC25A48,
SLC44A2, SLC60A2, SMARCA2, SMG7, SMYD2, SPAG7, SPIRE2, SPRING1, SRRM3, STN1, STUB1, STXBP4, SUSD6, SYNE2, TET2, TM6SF1, TMEM131, TMEM45A, TOM1L2, TRIM29, TRIM32, TRIM46, TRIM52, TTC4, UAP1L1,
UBE2K, USP33, USP47, USP5, VHL, VIM, WDR89, YJU2, ZC3H11A, ZCCHC17, ZFAND6, ZFC3H1, ZFP69, ZNF132, ZNF189, ZNF488, ZNF557, ZNF573, ZNF619, ZYG11B

Genes annotated directly: confidence 1, HPA (48):
- ADAM22 (ADAM metallopeptidase domain 22)
- ALS2 (alsin Rho guanine nucleotide exchange factor ALS2)
- BPGM (bisphosphoglycerate mutase)
- C6orf52 (chromosome 6 open reading frame 52)
- CARD10 (caspase recruitment domain family member 10)
- CATSPERQ (catsper channel auxiliary subunit theta)
- CGNL1 (cingulin like 1)
- CGREF1 (cell growth regulator with EF-hand domain 1)
- CMTM6 (CKLF like MARVEL transmembrane domain containing 6)
- CNKSR1 (connector enhancer of kinase suppressor of Ras 1)
- COL9A3 (collagen type IX alpha 3 chain)
- COPA (coat protein complex I subunit alpha)
- DDX60 (DExD/H-box helicase 60)
- DNAJA2 (DnaJ heat shock protein family (Hsp40) member A2)
- DOK6 (docking protein 6)
- EIF1AD (eukaryotic translation initiation factor 1A domain containing)
- EXOSC4 (exosome component 4)
- FAAH2 (fatty acid amide hydrolase 2)
- GTSF1 (gametocyte specific factor 1)
- HOXA13 (homeobox A13)
- KIAA0825 (KIAA0825)
- KIF3A (kinesin family member 3A)
- MDN1 (midasin AAA ATPase 1)
- MIX23 (mitochondrial matrix import factor 23)
- NDOR1 (NADPH dependent diflavin oxidoreductase 1)
- NELL2 (neural EGFL like 2)
- NYAP2 (neuronal tyrosine-phosphorylated phosphoinositide-3-kinase adaptor 2)
- PCDHB4 (protocadherin beta 4)
- PFDN5 (prefoldin subunit 5)
- PKDCC (protein kinase domain containing, cytoplasmic)
- QTRT2 (queuine tRNA-ribosyltransferase accessory subunit 2)
- RNASEH1 (ribonuclease H1)
- SAP30BP (SAP30 binding protein)
- SBF2 (SET binding factor 2)
- SIRAL2 (SIR2 antiphage like 2)
- SLC31A2 (solute carrier family 31 member 2)
- SMNDC1 (survival motor neuron domain containing 1)
- STAG2 (STAG2 cohesin complex component)
- TACC1 (transforming acidic coiled-coil containing protein 1)
- TARS2 (threonyl-tRNA synthetase 2, mitochondrial)
- TFPI (tissue factor pathway inhibitor)
- TGDS (TDP-glucose 4,6-dehydratase)
- USPL1 (ubiquitin specific peptidase like 1)
- WDR37 (WD repeat domain 37)
- XRN1 (5'-3' exoribonuclease 1)
- ZDHHC12 (zDHHC palmitoyltransferase 12)
- ZNF175 (zinc finger protein 175)
- ZNF678 (zinc finger protein 678)
